# Weaver syndrome

Organism: Mus musculus
Source: Rat Genome Database disease ontology annotations
Evidence codes: IAGP association of genotype and phenotype; ISO sequence orthology

A syndrome that is characterized by prenatal and postnatal overgrowth, accelerated osseous maturation, characteristic craniofacial appearance, and developmental delay and has material basis in heterozygous mutation in the EZH2 gene on chromosome 7q36.

Genes annotated directly (2):
- Ezh2 (enhancer of zeste 2 polycomb repressive complex 2 subunit): IAGP from MouseDO; ISO from CTD; ISO from OMIM; 1 more
- Nsd1 (nuclear receptor-binding SET-domain protein 1): ISO from CTD PMID:12807965

Identifier: DOID:14731
Synonyms: camptodactyly-overgrowth-unusual facies syndrome; EZH2-RELATED DISORDER; Weaver-like syndrome; Weaver-Smith syndrome; Weaver-Williams syndrome; WSS
Parent terms: is a congenital hypothyroidism; is a autosomal dominant disease; is a Congenital Hand Deformities; is a Multiple Abnormalities; is a Craniofacial Abnormalities
